Gene list: hsa-miR-4721
Species: Homo sapiens
Database: Harmonizome dataset TargetScan Predicted Conserved microRNA Targets
Link: http://www.targetscan.org/cgi-bin/targetscan/vert_70/targetscan.cgi?mirg=hsa-miR-4721
Set type: microRNA
Association: target gene-microRNA associations predicted using conserved miRNA seed sequences
Measurement: association by computational motif search

Genes (165):
TP63, MARCHF1, SMARCE1, BRINP2, HMBOX1, PNMA2, TTLL6, SCUBE3, ZNF140, LPIN3, WNK1, STX1B, NSD2, DEDD, DLX3, ZBTB7B, IPO9, TNS2, ARHGAP35, EME1, MLEC, RBM33, PRPF4, UBE2N, POU2F2,
PCGF5, SLC35F6, CFAP77, SEPTIN3, CCN3, USP54, YWHAH-AS1, CX3CR1, CDC42BPG, NDRG2, WNT3, NPAS3, EFCAB14, ERLIN2, PDYN, FZD10, AUP1, POPDC1, DIRAS2, TTC17, CHST15, TSHZ3, TNFAIP1, CYB561D1, PCLO,
ZSCAN22, LINGO1, JCAD, NRG3, TMCC1, GLG1, AOC3, NLGN2, HMGB3, SPOCK2, EMP2, LRRC8B, ALKBH1, KMT5A, MUC21, ST8SIA2, ZNRF3, SLAIN2, PPP1R9B, ARMH3, CMIP, SDSL, MPZ, LHX1, CDC42BPA,
SIX2, LIMD2, TPBGL, HMG20A, LUZP1, SMG7, PRKAG3, IFNAR2, TAMALIN, PLCB3, HNRNPUL2, LBH, NCBP3, SH3GL2, CYP46A1, CALU, CLIP3, IRF1, FXR1, SYT11, ADCYAP1R1, PPP1R16B, RALGAPA2, PTPRF, CACNA1I,
CNNM3, LIN28A, SMDT1, THTPA, SIPA1L3, ATXN7L3, AGAP1, RGS11, GNAT1, DCLK1, ADO, SIX5, SRRM3, PRPF40B, RBM14, KPNA6, HIC2, ACVR1B, USP2, C1orf21, IST1, NCAM2, NECTIN4, MLLT6, NECTIN2,
MMAB, MGRN1, SPATA2, FGF5, WASF2, FOXN3, FAM120C, SORT1, DOK4, ITGA10, RALGDS, SMARCD1, GIGYF1, PAQR4, SPPL3, PIK3C2B, MEF2D, ABCD1, SLC8A2, VCP, MOCS1, PURB, PLXNA1, ATF7, RBMS2,
AREL1, TTBK1, TEAD1, APOOL, FOXP4, PODXL, ZNRF1, UTP25, SOX12, MDGA1, WDTC1, ZNF618, FMNL3, SH3PXD2A, ALX4
